Chromosome X
Rattus norvegicus, miEAA, miRBase Chromosomes precursor

microRNAs (66):
rno-mir-450b-1, rno-mir-871, rno-mir-201, rno-mir-3551, rno-mir-505, rno-mir-224, rno-mir-542-1, rno-mir-351-2, rno-mir-503-1, rno-mir-421, rno-mir-764, rno-mir-450a, rno-mir-471, rno-mir-743b, rno-mir-532, rno-mir-92a-2, rno-mir-362, rno-mir-351-1, rno-mir-188, rno-mir-1912, rno-let-7f-2, rno-mir-322-1, rno-mir-500, rno-mir-17-2, rno-mir-322-2,
rno-mir-3559, rno-mir-542-3, rno-mir-742, rno-mir-672, rno-mir-19b-2, rno-mir-374, rno-mir-3573, rno-mir-509, rno-mir-105, rno-mir-503-2, rno-mir-547, rno-mir-743a, rno-mir-221, rno-mir-450b-2, rno-mir-3585, rno-mir-3589, rno-mir-883, rno-mir-501, rno-mir-223, rno-mir-363, rno-mir-3580, rno-mir-676, rno-mir-384, rno-mir-222, rno-mir-1298,
rno-mir-361, rno-mir-20b, rno-mir-741, rno-mir-325, rno-mir-881, rno-mir-652, rno-mir-5132, rno-mir-542-2, rno-mir-98, rno-mir-880, rno-mir-448, rno-mir-3560, rno-mir-3552, rno-mir-463, rno-mir-465, rno-mir-878
